GO term: axonogenesis
Species: Macaca mulatta
Database: Gene Ontology annotations
Description: De novo generation of a long process of a neuron, including the terminal branched region. Refers to the morphogenesis or creation of shape or form of the developing axon, which carries efferent (outgoing) action potentials from the cell body towards target cells.
Identifier: GO:0007409
Synonyms: axon morphogenesis; neuron long process generation
Parent terms: is a neuron projection morphogenesis; part of cell morphogenesis involved in neuron differentiation; part of axon development
Child terms with annotated genes: axon guidance (141); axon target recognition (1); central nervous system neuron axonogenesis (12); collateral sprouting (4); axon extension (17); peripheral nervous system neuron axonogenesis (1); axonogenesis involved in innervation (6); axon arborization (1)
Aspect: biological process
Evidence codes: IBA biological aspect of ancestor; IEA electronic annotation

Genes annotated directly: involved in, IBA (31):
LOC705671, ACTL8, CELSR3, BRSK2, MAP1A, SLITRK5, FAT4, CELSR2, PLPPR4, NTNG2, LOC708538, RAB3A, MAP1B, ACTG1, DCHS2, LOC700393, ACTB, APP, MAP1S, SLITRK4, APLP2, SMN1, SLITRK3, RYK, ACTBL2,
ACTE1, ISL1, SLITRK6, ISL2, SPG11, TRIM46

Genes annotated directly: involved in, IEA (15):
- AFG3L2 (AFG3 like matrix AAA peptidase subunit 2)
- CNTNAP1 (contactin associated protein 1)
- DCC (DCC netrin 1 receptor)
- NEFH (neurofilament heavy chain)
- NPR2 (natriuretic peptide receptor 2)
- PITPNA (phosphatidylinositol transfer protein alpha)
- PRICKLE1 (prickle planar cell polarity protein 1)
- SCN11A (sodium voltage-gated channel alpha subunit 11)
- SEMA4A (semaphorin 4A)
- SPAST (spastin)
- SSNA1 (SS nuclear autoantigen 1)
- STK11 (serine/threonine kinase 11)
- TAOK2 (TAO kinase 2)
- ULK1 (unc-51 like autophagy activating kinase 1)
- WNT5A (Wnt family member 5A)

Genes annotated directly: involved in, IBA; IEA (5):
- BRSK1 (BR serine/threonine kinase 1)
- CDK5 (cyclin dependent kinase 5)
- DOCK7 (dedicator of cytokinesis 7)
- SLITRK2 (SLIT and NTRK like family member 2)
- ZDHHC17 (zinc finger DHHC-type palmitoyltransferase 17)

Further genes annotated to more specific terms (154):
A0A5F8A3D7, ADAM17, ANK1, ARHGAP35, ARHGEF25, ARK2C, B4GALT5, B4GALT6, BDNF, BOC, BSG, C11H12orf57, C9orf72, CDK5R1, CDK5R2, CHL1, CHN1, CNTN1, CNTN2, CNTN5, COBL, CSF1R, CXCL12, CYFIP1, CYFIP2,
DAG1, DRAXIN, DSCAM, DSCAML1, ECE1, EDN1, EDN2, EDN3, EDNRA, EFNA1, EFNA2, EFNA3, EFNA5, EFNB1, EFNB2, EFNB3, EMB, ENAH, EPHA10, EPHA3, EPHA4, EPHA5, EPHA6, EPHA7, EPHA8,
EPHB1, EPHB2, EPHB3, EPHB6, EVL, FLRT3, FOXB1, FZD3, GAP43, IGSF9, KALRN, KIF5C, KIFBP, L1CAM, LAMA2, LAMA3, LAMB1, LAMB2, LAMB3, LAMB4, LAMC1, LAMC2, LAMC3, LGI1, LHX1,
LMO4, MEGF9, MYCBP2, MYPN, NCAM1, NELL2, NEO1, NEXN, NFASC, NFIB, NOTCH1, NPTN, NPTX1, NRCAM, NRP1, NRP2, NTN1, NTN3, NTN4, NTN5, NTRK1, OTX2, PAFAH1B1, PALLD, PLXNA3,
PLXNA4, PRKG1, PTK7, PTPRH, PTPRJ, PTPRM, PTPRO, RAC1, RAC3, RIC1, ROBO1, ROBO2, ROBO3, ROBO4, SEMA3A, SEMA3B, SEMA3C, SEMA3D, SEMA3E, SEMA3F, SEMA3G, SEMA4B, SEMA4C, SEMA4D, SEMA4F,
SEMA4G, SEMA5A, SEMA5B, SEMA6A, SEMA6B, SEMA6C, SEMA6D, SEMA7A, SLIT1, SLIT2, SLIT3, SMO, SZT2, TENM1, TENM2, TENM3, TENM4, TRIO, TUBB3, ULK2, UNC5A, UNC5B, UNC5C, UNC5D, USP33,
USP9X, VANGL2, VASP, VEGFA
